Organism: Homo sapiens
Source: Harmonizome dataset DisGeNET Gene-Disease Associations
Set type: disease
Association: gene-disease associations curated from genetic association studies
Measurement: genetic association by data aggregation from genome-wide association and other genetic association studies

Genes (34):
PPARG, MDM2, RPS6, CDKN2A, CD274, SLC12A3, IFNG, IGF1, PDGFC, MITF, PDGFRB, RPS6KB1, CD68, CDKN1B, PMEL, SMUG1, KIT, VIM, EGF, TSC1, ABO, ACTB, MTOR, A1BG, PKD1,
PLA2G1B, LGALS3, KRT8, MEN1, TSC2, TESC, TP53, NOTCH1, OGG1

Set: Angiomyolipoma Of Kidney
Link: https://www.disgenet.org/browser/0/1/0/C0241961
